Disease: Thyroid Hypoplasia
Species: Homo sapiens
Database: DisGeNET, all sources
UMLS: C0151516
Class: Disease or Syndrome

Score 0.3 or more (3):
- TSHR (thyroid stimulating hormone receptor)
- PAX8 (paired box 8)
- SLC26A4 (solute carrier family 26 member 4)

Score 0.1 to 0.3 (7):
NKX2-5, GLI3, TCOF1, POLR1C, KAT6B, POLR1D, ADAMTSL1

Score below 0.1, mostly text-mined (4):
- FOXE1 (forkhead box E1)
- TPO (thyroid peroxidase)
- EIF2AK3 (eukaryotic translation initiation factor 2 alpha kinase 3)
- CHNG3
